Gene set: HEPG2
Species: Homo sapiens
Database: Harmonizome dataset CCLE Cell Line Gene Mutation Profiles
Description: Human hepatocellular carcinoma, established from the tumor tissue of a 15-year-old argentine boy with hepatocellular carcinoma in 1975. (BRENDA Tissue and Enzyme Source Ontology, BTO_0000599)
Set type: cell line
Association: gene-cell line associations by mutation of gene in cell line
Measurement: gene mutation by hybrid capture sequencing

Genes (99):
EPHA6, TTBK1, HIF1A, MAP4K3, CEP43, RASGRF1, UBE3B, TNFSF11, CDK11B, DVL1, ITGB1, NPRL2, PGR, STK32B, NR1H2, FURIN, HSP90B1, BCAR1, ADAM28, MAMDC4, LAMP1, VEGFC, EPS15, MAP3K14, LRP2,
RBL1, RECQL4, PIK3R2, CYP1B1, FAAP20, STK31, CUBN, FGFR3, FLI1, LIMK1, ROBO2, LATS2, CTBP2, PDGFRA, RBPJ, PRKDC, NCAM1, MAPK4, PREX2, MAF, NIPBL, MAML3, GRIA3, MAP3K13, AURKC,
TRPS1, KRAS, ADCK1, NEK3, BRDT, TEC, ADAMTSL3, DYRK3, TFEB, TGS1, CLK1, MSH3, ATM, ITPR2, ILK, KLK7, KMT2C, CDH2, MECOM, AKAP9, FMO4, PPP2CA, NEK8, ABL2, KDR,
DNMT3B, MYH9, TTN, RPS6KB1, PDE4DIP, NPR1, PAX3, CLTCL1, NRAS, HNF1A, CNTN6, ADGRG4, ETV1, MAP3K1, PHKG2, BMPR1A, FN1, RET, GUCY2C, GPC3, ADAM17, RAPGEF2, TGFB3, INSRR
